Organism: Homo sapiens
Source: ChEA3 tissue library, prostate
Content: genes co-expressed with the factor in samples of this tissue

Co-expressed genes (300):
BMS1P7, RP11-407P15.1, REG3A, CLDN34, RP11-403P17.5, AC004381.8, DEFB109B, XX-FW81066F1.2, AC025263.3, RP5-937E21.8, GLUD1P6, BPIFB9P, ALPI, RP11-15B24.3, PARP4P3, PPP1R2P1, RP11-605P22.1, RPL23AP51, CTD-2649C14.1, RP11-586K12.13, OR6E1P, WFIKKN2, SIGLEC22P, CSH1, DEFB131A,
RP11-697N18.3, RP11-433C9.3, RP11-303G3.6, RP11-192I24.1, RP11-343C2.7, RP11-536C10.20, RP11-382B18.5, RP11-123K3.4, IGKJ2, CR848007.2, SIGLEC6, RP1-172N19.1, RP11-157L3.6, RAB40AL, CTD-2313N18.7, RP11-506K19.1, HSFY2, AC055876.1, RP11-1221G12.2, BMS1P21, RP11-402G3.5, ARSLP1, AC073135.8, CICP6, CTD-2547E10.6,
EEF1DP2, GOLGA8M, PGA5, RP4-614O4.11, AC010642.2, OR8T1P, ANKRD62P1, PFN1P3, AC007228.8, RP13-33H18.1, ESRRAP2, CSH2, TRGV1, DEFB109D, RP11-403I13.4, FAM238A, RP11-23J9.6, RP11-481L19.3, RP11-77K12.5, AC093063.2, RBMY2BP, ENDOU, RP11-795F19.5, CTD-2666L21.1, TMEM247,
IDSP1, RP11-215A19.2, RP11-141C7.5, CTD-2285G11.1, AC005779.2, GS1-124K5.8, CSPG4P5, BMS1P3, RP11-23J9.7, RP13-228J13.10, RFPL1, BCRP7, AP005242.1, ANKFN1, RP13-210D15.4, TRGV5, LDC1P, RP11-844P9.2, RP4-809F18.1, RP11-145E5.5, GOLGA2P2Y, RP11-369J21.13, ANKRD18CP, AC090774.2, MRPL35P3,
RP11-73B2.6, GS1-600G8.4, AP002884.2, RP11-508N22.9, SAA2-SAA4, RP11-182J1.14, OR2A1, GOLGA8O, RP11-342A23.1, RP11-55J15.2, RP11-212P7.1, RP11-403F21.4, SMIM2, RP11-100G15.10, RP11-474N8.9, RP11-885B4.2, ANTXRLP1, TCP10L, RP11-536C10.12, ENPP7P1, AC023908.1, MRPS31P4, FAM74A3, IL21, TSSK1B,
ZNF705A, KIZ, ZCCHC18, CHST4, AL365273.1, SPDYE18, RP11-98L5.5, RP13-210D15.9, TRDC, RP11-727A23.8, TEX21P, IGKJ1, KLF17P2, RP11-727A23.1, CYP4A26P, GS1-259H13.13, MIPEPP3, LINC00674, CTXN2, CYP2G1P, ENPP7P7, TBC1D26, RP11-392E22.5, UBE2Q2P6, SPTLC1P1,
SMURF2P1, CD99P1, OR5BT1P, HCG27, RP11-236F9.2, ADGRG3, LGALS17A, ENPP7P3, INHCAP, REP15, RP11-193F5.4, GPR79P, PYY2, AC016582.2, IMPA1P1, RP11-64D22.5, ZBTB45P1, RAB28P5, ATXN3L, ABCB1, CLCP1, RP11-402G3.3, GS1-114I9.3, TSSK2, PPP1R2P4,
UBE2Q2P11, MRPL42P4, OR7E101P, NRN1L, FGF10, C3orf85, FAM187B2P, OR9K1P, C5orf67, FIGNL2, CCDC33, CICP4, RP1-37E16.12, CAPN3, FAM86KP, AP000304.12, ATE1OSP, NME2P1, VPS11, PTP4A1P6, PKD1L3, DRICH1, AC093724.2, RPL13P6, RP11-343C2.9,
TCAF2P1, RP11-404P21.9, PGBD4P3, FAM90A2P, RPSAP41, RP11-81A22.5, ZBTB32, FAM86FP, RP11-330M2.4, DEFB109A, UGT2A3, OR5BK1P, PCBP2, RP11-69H7.2, RPS4XP16, CTB-161M19.2, LILRA4, RP11-505K9.4, RP11-551L14.8, OR7E12P, DASS-23B5.1, RP11-346J10.2, OR5E1P, YTHDF3, FDPSP7,
MOXD2P, RP11-340E6.1, MTTP, ACKR5, FAM91A3P, CTD-2104P17.1, RP11-100G15.12, SCAMP1, PRSS51, LGALS9DP, RP11-741G21.1, RP3-370M22.8, RP11-214K3.25, DMBT1, GCSHP3, ENPP7P4, IDI2, PTCHD3P1, LA16C-60G3.6, CYP4F24P, ZFP90, ZNF512, CDX1, ULK4P2, GUCY2C,
PIK3R6, ULK4P1, CASP8AP2, MALRD1, PTMAP3, HMGN2P27, RP11-266K4.1, LA16C-306E5.2, KRT8P47, RP11-401E9.3, RP11-756A22.7, BMS1P4, RNF186, OR52V1P, RP4-777O23.3, SLC6A21P, UBE2L4, MGAM2, RPL23AP11, SULT1A2, GRIFIN, RP11-1281K21.2, UBE2Q2P16, CLEC19A, KLRA1P,
TP53TG3D, CLEC20A, ZNF705EP, CADM3, GIMD1, RP11-529H20.3, PLGLB2, OR5AH1P, RP11-106M3.2, FBP2, AGAP13P, RP11-119D9.4, RP11-65B7.2, KCNE5, CCDC175, RP11-1223D19.1, CCL27, RP11-903H12.5, IFITM4P, AC009120.3, ENPP7P2, OR7E126P, SIGLEC17P, DGKK, GPR65

Transcription factor: ZNF550 (zinc finger protein 550)
